Gene set: abnormal b cell proliferation
Species: Mus musculus (genes given as human orthologs)
Database: Harmonizome dataset MPO Gene-Phenotype Associations
Description: anomaly in the ability of the B cell population to undergo rapid expansion by cell division in response to stimuli (Mammalian Phenotype Ontology, MP_0005153)
Link: http://www.informatics.jax.org/searches/Phat.cgi?id=MP:0005153
Set type: phenotype
Association: gene-phenotype associations from phenotyping studies of knockout mice
Measurement: association by various assays depending on phenotype

Genes (127):
BCL2L11, PTPRCAP, PRKDC, TRAF5, TANK, IRF4, BCL2, IL2, ZEB1, OTUD7B, ELF4, BLNK, HRH1, SYK, SKAP2, PIK3AP1, SPIB, SAMSN1, RELA, GPR132, PDCD1, IKZF1, FCER2, TERC, NFKB2,
S1PR2, MYD88, CCND3, SFN, SMAD7, SH3BP2, VAV1, GIMAP1-GIMAP5, STAT6, GABPB2, SLPI, NFKB1, DOK1, PLCL2, MYC, CD300C, TNFRSF13B, SIAE, PRKCB, CD72, PNP, BCL6, REL, CHRNB2, CD22,
FLI1, VAV2, DAPP1, DCLRE1C, PTPRC, MAVS, ID3, ARHGDIB, MTOR, BUB1B, PELI1, SMAD3, PTPN22, CD19, NFKBIA, IGHM, PRKCD, CD81, MARK2, IRAK4, PIK3R1, BTK, TRAF6, UBE2N, GAPT,
PLCG2, LILRB3, BIRC3, RHOG, RELB, BCL10, RASSF5, CD74, ARHGEF6, TIRAP, RRAS2, BCL3, NCOA3, TLR4, CD79A, BANK1, TLR9, CD80, LYN, PGAP3, PKN1, SEMA4D, BTLA, NFKBID, TNIP1,
IL5RA, IKZF3, TNFRSF13C, PIK3CD, PPM1D, SPTA1, TYROBP, IL6, POLM, PAWR, PARP14, IRF2, ARHGEF1, LY86, ETS1, POU2AF1, WIPF1, PPARG, FASLG, CD79B, UNC93B1, SPPL2A, TNFRSF21, ERCC1, DTX1,
CARD11, LY96
